# ER ubiquitin ligase complex

Organism: Homo sapiens
Source: Gene Ontology annotations
Aspect: cellular component
Evidence codes: IC inferred by curator

A ubiquitin ligase complex found in the ER.

Genes annotated directly (1):
- MARCHF6 (membrane associated ring-CH-type finger 6): part of, IC PMID:15673284

Further genes annotated to more specific terms (7):
- ERLEC1 (endoplasmic reticulum lectin 1)
- FAM8A1 (family with sequence similarity 8 member A1)
- HERPUD1 (homocysteine inducible ER protein with ubiquitin like domain 1)
- OS9 (OS9 endoplasmic reticulum lectin)
- SEL1L (SEL1L adaptor subunit of SYVN1 ubiquitin ligase)
- SYVN1 (synoviolin 1)
- UBE2J1 (ubiquitin conjugating enzyme E2 J1)

Identifier: GO:0000835
Parent terms: is a cytoplasmic ubiquitin ligase complex; is a membrane protein complex; is a endoplasmic reticulum protein-containing complex; part of endoplasmic reticulum membrane
Child terms with annotated genes: Hrd1p ubiquitin ligase complex (7)
